Organism: Danio rerio
Source: ZFIN single-gene phenotypes, by affected structure or process
Aspect: molecular function

Genes whose perturbation gives this phenotype (2):
- alms1 (ALMS1 centrosome and basal body associated protein): (process quality) alms1<umd2/umd2> ZDB-PUB-190621-9
- pdx1 (pancreatic and duodenal homeobox 1): (decreased process quality) pdx1<sa280/sa280>; y1Tg/+ ZDB-PUB-200229-10

Phenotype: photoreceptor activity
The function of absorbing and responding to incidental electromagnetic radiation, particularly visible light. The response may involve a change in conformation.
Identifier: GO:0009881
Parent terms: is a signaling receptor activity
